Organism: Schizosaccharomyces pombe
Source: PomBase single-locus phenotype annotations

Genes whose perturbation gives this phenotype (3):
- apm1 (AP-1 complex subunit mu): apm1delta (deletion, cell growth assay) PMID:15047861
- cfr1 (CHS5-like protein Cfr1): cfr1delta (deletion, microscopy) PMID:27974503
- spo20 (phosphatidylinositol/phosphatidylcholine transfer protein Spo20): spo20-KC104 (amino_acid_mutation, Not assayed or wild type, microscopy) PMID:11294895

Phenotype: excess Golgi cisternae present
A physical cellular phenotype observed in the vegetative growth phase of the life cycle in which cells contain more Golgi cisternae than normal. Golgi cisternae are the thin, flattened membrane-bounded compartments that form the central portion of the Golgi complex.
Identifier: FYPO:0003279
Synonyms: accumulation of Golgi cisternae; excess Golgi cisternae present during vegetative growth; Golgi cisternae present in greater amount
Parent terms: is a abnormal Golgi morphology; is a abnormal endoplasmic reticulum morphology
